Experimental Lung Inflammation
Homo sapiens, DisGeNET, curated associations

UMLS: C0887898
Class: Experimental Model of Disease

Associated genes (54):
- CCL2 (C-C motif chemokine ligand 2): score 0.50; CTD; 1 papers
- ABCF1 (ATP binding cassette subfamily F member 1): score 0.30; CTD; 1 papers
- PARP1 (poly(ADP-ribose) polymerase 1): score 0.30; CTD; 1 papers
- AGT (angiotensinogen): score 0.30; CTD; 1 papers
- AHR (aryl hydrocarbon receptor): score 0.30; CTD; 1 papers
- CASP1 (caspase 1): score 0.30; CTD; 1 papers
- CD40LG (CD40 ligand): score 0.30; CTD; 1 papers
- CCR1 (C-C motif chemokine receptor 1): score 0.30; CTD; 1 papers
- CCR6 (C-C motif chemokine receptor 6): score 0.30; CTD; 1 papers
- CSF2 (colony stimulating factor 2): score 0.30; CTD; 1 papers
- EGR1 (early growth response 1): score 0.30; CTD; 1 papers
- CXCR3 (C-X-C motif chemokine receptor 3): score 0.30; CTD; 1 papers
- CXCL1 (C-X-C motif chemokine ligand 1): score 0.30; CTD; 1 papers
- HMOX1 (heme oxygenase 1): score 0.30; CTD; 1 papers
- IFNG (interferon gamma): score 0.30; CTD; 1 papers
- IKBKB (inhibitor of nuclear factor kappa B kinase subunit beta): score 0.30; CTD; 1 papers
- IL1B (interleukin 1 beta): score 0.30; CTD; 1 papers
- IL1R1 (interleukin 1 receptor type 1): score 0.30; CTD; 1 papers
- IL2RB (interleukin 2 receptor subunit beta): score 0.30; CTD; 1 papers
- IL4 (interleukin 4): score 0.30; CTD; 1 papers
- IL5RA (interleukin 5 receptor subunit alpha): score 0.30; CTD; 1 papers
- IL6 (interleukin 6): score 0.30; CTD; 1 papers
- IL6ST (interleukin 6 cytokine family signal transducer): score 0.30; CTD; 1 papers
- CXCR2 (C-X-C motif chemokine receptor 2): score 0.30; CTD; 1 papers
- IL13 (interleukin 13): score 0.30; CTD; 1 papers
- IL17A (interleukin 17A): score 0.30; CTD; 1 papers
- IL18 (interleukin 18): score 0.30; CTD; 1 papers
- ITGB2 (integrin subunit beta 2): score 0.30; CTD; 1 papers
- CXCL9 (C-X-C motif chemokine ligand 9): score 0.30; CTD; 1 papers
- MYD88 (MYD88 innate immune signal transduction adaptor): score 0.30; CTD; 1 papers
- MYLK (myosin light chain kinase): score 0.30; CTD; 1 papers
- PF4 (platelet factor 4): score 0.30; CTD; 1 papers
- POMC (proopiomelanocortin): score 0.30; CTD; 1 papers
- CCL4 (C-C motif chemokine ligand 4): score 0.30; CTD; 1 papers
- CCL7 (C-C motif chemokine ligand 7): score 0.30; CTD; 1 papers
- CCL8 (C-C motif chemokine ligand 8): score 0.30; CTD; 1 papers
- CCL11 (C-C motif chemokine ligand 11): score 0.30; CTD; 1 papers
- CCL17 (C-C motif chemokine ligand 17): score 0.30; CTD; 1 papers
- CCL19 (C-C motif chemokine ligand 19): score 0.30; CTD; 1 papers
- CCL20 (C-C motif chemokine ligand 20): score 0.30; CTD; 1 papers
- CCL24 (C-C motif chemokine ligand 24): score 0.30; CTD; 1 papers
- CXCL5 (C-X-C motif chemokine ligand 5): score 0.30; CTD; 1 papers
- CX3CL1 (C-X3-C motif chemokine ligand 1): score 0.30; CTD; 1 papers
- SPP1 (secreted phosphoprotein 1): score 0.30; CTD; 1 papers
- TGFB1 (transforming growth factor beta 1): score 0.30; CTD; 1 papers
- TLR4 (toll like receptor 4): score 0.30; CTD; 1 papers
- TNF (tumor necrosis factor): score 0.30; CTD; 2 papers
- TNFRSF1A (TNF receptor superfamily member 1A): score 0.30; CTD; 1 papers
- TNFRSF1B (TNF receptor superfamily member 1B): score 0.30; CTD; 1 papers
- IL1R2 (interleukin 1 receptor type 2): score 0.30; CTD; 1 papers
- CCR9 (C-C motif chemokine receptor 9): score 0.30; CTD; 1 papers
- SIRT1 (sirtuin 1): score 0.30; CTD; 1 papers
- IL33 (interleukin 33): score 0.30; CTD; 1 papers
- CCR2 (C-C motif chemokine receptor 2): score 0.30; CTD; 1 papers
